Bifid Ribs
Homo sapiens, Harmonizome dataset DisGeNET Gene-Phenotype Associations

A bifid rib refers to cleavage of the sternal end of a rib, usually unilateral. Bifid ribs are usually asymptomatic, and are often discovered incidentally by chest x-ray. (Human Phenotype Ontology, HP_0000892)

Link: https://www.disgenet.org/browser/0/1/0/C4721788
Set type: phenotype
Association: gene-phenotype associations curated from genetic association studies
Measurement: genetic association by data aggregation from genome-wide association and other genetic association studies

Genes (9):
RERE, PTCH2, PTCH1, KCNAB2, TMCO1, GABRD, SKI, SUFU, PRDM16
